# abnormal retina inner nuclear layer thickness

Organism: Rattus norvegicus
Source: Rat Genome Database, Mammalian Phenotype annotations

anomaly in the thickness of the retinal layer that contains the cell bodies of bipolar, horizontal, and amacrine cells

Genes whose perturbation gives this phenotype (1):
- Cryba1 (crystallin, beta A1): PMID:15721615

Identifier: MP:0011996
Synonyms: abnormal retinal INL thickness; abnormal retinal inner nuclear layer thickness
Parent terms: is a abnormal retina inner nuclear layer morphology
